PMC3669416-pone.0064838.s001.xls-mHTT-HOXD9 HOXD9
Homo sapiens, Enrichr library Rummagene transcription factors

Study: PMC3669416
Set type: gene sets mined from supplementary tables of open-access papers
Resource: https://rummagene.com/

Genes (244):
AHR, AIRE, AKT1, ANXA7, APC, AR, ARHGDIA, ARID2, ARID4A, ATF3, ATR, ATXN3, BAG2, BARD1, BCL3, BCR, BICRAL, BIRC5, BMAL1, BRCA1, BRCA2, BRCC3, C1QBP, CAMKK2, CBX8,
CCND1, CD4, CDC27, CDC37, CDC6, CDK2, CDK4, CDK5RAP2, CDK8, CDK9, CDKN1A, CDKN2A, CEBPB, CEBPZ, CFLAR, CHD1L, CHD3, CHEK2, COPS2, COPS5, CREB1, CREBBP, CTBP1, CTNNB1, DAPK1,
DDX17, DDX21, DEK, DVL1, DVL1P1, DZIP3, E2F4, EHMT2, EP300, ERH, EZR, FARSB, FAS, FASLG, FKBP8, FOXO1, FOXO3, FTH1, G3BP2, GAPDH, GAS7, GBA1, GIT1, GSK3B, GTF2F1,
GTF2H4, GTF2I, H2AX, H3-3A, H3-5, H4C1, H4C11, H4C12, H4C13, H4C14, H4C15, H4C16, H4C2, H4C3, H4C4, H4C5, H4C6, H4C8, H4C9, HABP4, HDAC1, HDAC2, HDAC3, HDAC4, HDAC5,
HDGF, HNF4A, HNRNPC, HNRNPCL1, HNRNPCL2, HNRNPCL4, HOXB9, HSP90AA1, HSP90AA4P, HSPA4, HSPA5, IKBKG, IMMT, ING1, IRF3, IRS1, JUN, KAT2A, KAT2B, KAT7, KHDRBS1, KPNB1, LBR, LYL1, MAP3K8,
MAPK1, MAPK8, MBD3, MDM2, MECP2, MED21, MLLT1, MORF4L1, MRE11, MSH6, MSX2, MTA2, MYCBP2, NCOA1, NCOR2, NEDD8, NFE2L2, NFKB1, NKX2-1, NKX3-1, NLK, NOL3, NONO, NR2E3, NR4A2,
NRGN, NUDT21, ORC4, PA2G4, PABPC4, PARK7, PARP1, PCNA, PDIA3, PFDN1, PGR, PIAS2, PIAS3, PIDD1, PIN1, PKM, PLCG1, PLD2, PPARG, PPOX, PRKCI, PRKDC, PSMA3, PWP1, RAF1,
RB1, RBBP4, RBBP5, RBBP7, RELA, RPA1, RPL22, RPS3, RPS6KA2, RPS8, RSF1, RUNX1, RYK, SAP130, SAP25, SAP30, SERTAD1, SH3GL2, SIN3A, SIRT1, SMAD1, SMAD3, SMAD4, SMARCA4, SMARCA5,
SMARCAD1, SMARCB1, SMARCC1, SMN1, SMN2, SP1, SP3, SPI1, SQSTM1, SUB1, SULT1E1, SUMO1, SUMO2, SYK, TAF12, TAF1B, TAF1D, TAF8, TELO2, TERF1, TERF2, TFCP2, TOPORS, TP53, TP53BP2,
TRADD, TRIM27, TRIM32, TRRAP, TTI1, UBC, UBE2E2, UBE2L3, UBE2L5, UBQLN1, UCHL5, VAV1, VIM, WDR5, XRCC4, XRCC5, XRCC6, YWHAQ, ZNF346
